microRNA set: positive regulation of macrophage migration (GO:1905523)
Species: Mus musculus
Database: miEAA, GO Annotations indirect mature

microRNAs (13):
mmu-miR-129-5p, mmu-miR-181a-5p, mmu-miR-182-3p, mmu-miR-30a-5p, mmu-miR-30b-5p, mmu-miR-30c-5p, mmu-miR-30d-5p, mmu-miR-30e-5p, mmu-miR-3108-5p, mmu-miR-384-5p, mmu-miR-504-5p, mmu-miR-692, mmu-miR-758-3p
